# NUPL1

Organism: Homo sapiens
Source: Enrichr library BioPlex 2017
Set type: proteins that physically interact with the named protein or belong to its complex
Resource: http://bioplex.hms.harvard.edu/

Genes (13):
NUP62CL, GOPC, RNF166, OSBPL6, SPATA1, MIB2, FBXO28, CPNE2, WDFY2, EEA1, RNF40, NUP54, NUP62
